Transcription factor: PBX3 (PBX homeobox 3) (part 1 of 3)
Species: Homo sapiens
Database: TFLink, small- and large-scale evidence

Targets (9224):
LAMA2, SMC3, ZNG1C, SCP2, FAM163B, RIN3, ZNF143, DNAH12, HSPA13, ANKRD39, FGF5, PRLR, CIMAP3, AIFM1, BBS10, TSPYL1, DHRS7B, TARBP1, TMEM33, PPIP5K2, PTRH1, THOP1, TP53INP1, SYAP1, GATD1,
RAD51AP2, GATD3B, CEBPG, APBA1, RPL35, GSTM4, NET1, KIAA0232, DPH1, NUP37, RPS5, SMC4, IER5, PLCB1, DNLZ, ADRB1, C9, H1-10, STKLD1, DYSF, TLE4, C2orf68, PLEKHA5, FBRSL1, B3GAT3,
N4BP2L1, ANO6, RELB, SELENOT, TREX2, EIF4E1B, MBD2, GSTA3, NUAK1, TXNL1, C1QTNF9, PTMS, ZNF335, SCUBE2, GPBP1, IFT46, SLC17A5, JARID2, PHAF1, HEXIM1, TMEM108, ADAMTS4, CHCHD3, FAM221B, ZNF587,
PFKFB3, BATF, RICTOR, ZSCAN30, QSOX1, DHRS3, TMTC2, COPS6, C20orf141, TTPAL, TMEM150C, CNTRL, P2RY12, CENPP, YEATS2, SYCP2L, MS4A1, PRMT1, COG3, NDUFAF8, DENND6A, UBE4B, EIF3F, FOXJ1, RGS5,
ZIC1, LIMA1, PACSIN2, NR4A1, NUP98, ZKSCAN5, IGHV4-28, ZFYVE1, SCRN3, CYB5D2, LAPTM4B, VTA1, TOB2, ELF1, MAN2C1, RSRP1, ETV1, BMP2, CLCNKA, POLD4, PLAC1, RPL8, PDGFRA, TUBA1C, ESPN,
RANGAP1, SFPQ, MTREX, NOL7, SMNDC1, MED21, ASNS, GCC1, HIP1, ATP2A3, MRPS21, CAPN1, AMD1, NIPAL3, RUBCNL, NABP2, HECTD3, SIT1, MCUR1, TRIQK, RUMY2, PSME2, WARS2, TPD52, ODC1,
MT-ND4, TRPC4AP, RBM24, MAML2, RBAK-RBAKDN, GDPGP1, SUMO1, TBL1X, RHOB, CHTOP, CSNK2A1, PPP4R3B, FHIT, ZNF737, HTR2B, SNRPA, PPP6R1, MAPKBP1, POT1, CTBP2, VEGFB, C15orf61, RBM14, ZNF689, RBL1,
KRTAP21-3, NUMBL, WNK2, RINL, LUC7L2, CIAPIN1, PARL, CORO1A, TAF8, CARD8, AKAP13, COPA, BBOX1, IFT74, CRB1, HSPE1, GOLGB1, DGKE, CCDC102B, PEX6, GTPBP10, CLUH, ZBTB12, SOAT2, CACUL1,
RTKN, TMBIM6, DDX20, BRD1, PCBP1, RFX2, TXNDC12, TSG101, NFKBID, DSTYK, DNMT3A, MXD4, ZNF34, SMCO2, TRAV5, SAMD10, TBC1D5, FMO3, MYBL1, SPON2, NRP1, YBX3, ZNF814, HOOK3, DBR1,
BGLAP, PTPN12, KMT5C, FADS2, TAF13, TXNL4B, ZNF367, NARF, FAM219A, FBXO6, PQBP1, SLC2A3, NDUFB7, EXOSC10, CCL4, ELP2, FUCA1, ATAD2, KIDINS220, INTS10, KREMEN1, POMP, PRICKLE2, POM121L2, EPRS1,
MBD3, CH25H, HSPA1A, JMJD8, LASP1, STRA6, KLHL25, TMEM200B, THBS3, ZNF274, VMA12, EOLA1, SNX14, ECM1, ODF2L, GBF1, CFAP141, DCAF15, DNAJC28, FOXA3, PTPRB, REXO5, ZMAT4, GON4L, PPP1R8,
PCED1A, FER, SLC16A13, KMT2D, MMP24OS, GADD45B, SNX25, GMPPA, KMO, CRYZL1, ZKSCAN1, LFNG, CACNA1A, LRRN3, ANGEL2, SYNRG, TRIM46, SLC27A1, NR3C1, VCAN, EML2, TMA7, CCDC148, SORBS1, SNRPD1,
TAF5L, CYFIP2, CDCA4, MBD6, RNF5, EEA1, RTN3, VAV2, GNAL, PHYH, ZNF709, ZNF200, ERO1B, ZNF486, SQLE, PRXL2B, TP53BP2, STEAP2, CDC42SE1, ZNF789, NUDT17, ZMIZ2, GBP2, ULK1, TANC1,
BCL10, AXIN2, RCN1, APOO, TRIP6, CEP295, LINC02898, DOCK7, NOLC1, SCML4, UGT2A3, RARA, BRME1, USP9X, SCARA5, OXA1L, SMG7, RMDN3, DAW1, MFSD11, ARL5A, C1orf159, ZNF100, CACNA2D1, INTS6L,
NDUFA5, GRAMD2A, GOLGA8A, NSRP1, RBM39, RAB40A, TMBIM1, RPL27, GALNTL5, TTC9C, HOXB2, EP400, AARS2, TTYH3, CDIP1, TVP23A, ZNF784, DHRS4L2, PRICKLE4, MRTFA, SCHIP1, SLC2A5, MYT1L, CIMIP2C, PINX1,
CCNC, NWD1, PNPLA4, ADIPOR2, XPNPEP1, GREP1, PARP12, GPBP1L1, COXFA4L3, NCAM1, ALDH9A1, TSC22D2, FAM133B, PPIC, GTF3C2, FAM220A, HES6, KIAA1671, ELOA, SEPSECS, KCNC4, CAPN8, SDCCAG8, GDAP2, DPY19L3,
L3MBTL2, CA13, PEBP1, ZNF93, DBT, TSLIG3C, DBH, MPLKIP, TJP3, KALRN, MGARP, DLGAP5, ICAM4, ZCCHC7, CAVIN3, CNNM3, ZNF613, ZW10, FAM13A, PHIP, MRPS25, NFYB, HIPK3, PSMC2, ETFDH,
COX8A, TOLLIP, OXTR, LRRC74B, VPS4A, SEL1L2, STN1, GALNT14, MSL3, PPCS, C18orf32, SLC12A7, DLEU1, DIDO1, EFEMP2, ISY1, ARL6IP1, NAT14, CHMP2A, TEX10, LIG3, SDCBP, TEAD4, DLK1, CALHM2,
NCOA7, DUSP10, PUM2, TENM3, PPFIBP1, VPS11, LSM4, BAALC, TEAD1, TGFBR3, TMEM9B, HNRNPA0, LZTFL1, LAMTOR2, CNRIP1, DIS3L, CTDSP1, USP19, OXLD1, P4HA3, IL17D, TNFAIP8, TRPM1, GCLM, BCL2L2,
ZNF69, RTRAF, POLR1B, CCDC81, MAP2K2, CAPN14, SERTAD4, HOMER2, APLP2, DDX60L, NEMF, SMAD6, TGIF1, FBXO21, NIFK, TMEM106C, LDAH, TAX1BP1, CCDC158, RASGRF2, TTLL9, PUSL1, CTDSPL2, FERRY3, RMI1,
CUL3, ODAPH, EMILIN1, NME4, SF1, ECHDC3, GPT, CFB, VIPR1, KRTAP2-3, NDUFS3, DUSP11, STXBP1, DDX51, TCF7, PLEKHA7, VWA5A, VEZT, FAM184A, ZHX3, MUC1, ZNF774, HACL1, UBA7, PIK3C3,
TCF24, AGRN, TAPBPL, CCT3, DOCK10, PARP14, CD46, GOLGA1, STX18, SLC2A8, BOD1L1, SAMD13, PPP1R1B, NCBP3, CDK6, BMPER, RING1, NOTCH2NLA, MNT, ADAMTS12, ZNF460, QSOX2, COPZ1, PSMD2, IL34,
ANKRD17, SNCA, STAP2, PCNX4, RPL6, AGTPBP1, DHPS, DACT3, PABPC1L, GATAD2B, TOM1L2, SGK1, RBPJ, ARHGAP17, SLC26A11, UNC119B, ZNF551, UBXN2A, DYNLRB1, ENOSF1, CMC1, DAGLB, ABCD4, USP38, NANS,
PEX1, FSD2, CENATAC, SMG6, RASSF4, SRM, TRIM2, ATF2, WDR48, NSUN6, KIAA0319L, TYW1, KATNA1, ZNF763, TIAM2, SLC5A2, SOD2, ADD3, MYH9, RIIAD1, GINS2, ACAT1, NDUFB11, RGS16, CTSS,
EZR, PGAP2, GPCPD1, CR2, FCSK, PKD2L2, GTPBP3, TMEM18, HELZ, PSCA, ALDOA, CEPT1, PITRM1, CDC42EP3, RAD9B, ARSB, RBBP7, SMAD3, PPP1CB, IGLV3-10, PBXIP1, TM7SF3, NAA30, RHCE, SNRPB2,
FBXW8, INTS4, PLCD4, HLA-B, PFKM, CRYM, PATL1, SYNGR4, TMED2, MAFB, NES, TCAF1, RPS6KC1, ASTL, IGLV3-27, ZNF672, ITSN1, TP53BP1, TYW3, SFXN5, POSTN, SHLD1, NUP62, GPR153, ALDOC,
LRSAM1, CENPM, FBXW9, MRO, FAM86C1P, REPS1, TEX2, KCNAB1, STOM, SMAP2, PACC1, NOXO1, CHST15, TNIK, DENND2D, PRKCE, ADCY5, DLC1, MEAK7, ANKRD36C, TPK1, PPP1R12A, GSTA4, KCTD11, SLC4A2,
TIMM23, PGAM1, INSR, GOSR1, VPS50, XRCC3, PURA, ROCK1, UBAP1, EFCAB7, WSB1, MPP1, C19orf25, EIF4EBP3, MDM2, COL14A1, MCF2L, MEAF6, CSGALNACT2, PC, IPO11, DZIP3, SLC35G1, BMS1, GNPAT,
PSMA5, NAA20, DOT1L, HP1BP3, ZBTB14, H2BC21, CCDC3, ANKRD13D, RAB18, PRDM1, IFIT3, KIF27, GREB1L, ZNF790, MTERF2, KDM4A, GGNBP2, RGS22, FRS2, TEX22, USP6NL, UAP1, PRMT5, NUP107, MAP4K3,
ATAD2B, GRK6, SLC3A2, UCHL5, GRIP2, KIFBP, SOX2, FZD8, HJURP, ATF7, GBP4, MTIF3, PALM2AKAP2, PIGO, MMAA, NUP133, ZNF771, MAGEB2, DUSP14, SLC17A8, SCN8A, LRRC1, MANEAL, SKIC8, IBA57,
PGBD4, STIL, SLITRK6, TST, POLR2E, MYG1, PAMR1, ITPKB, MAGED2, COX6A1, VEPH1, YIPF3, NUDCD2, POPDC2, PIGG, NCKAP5L, KIFC3, FOXO6, E2F6, ACOT8, LRRFIP2, CDC42SE2, RPL18, FEM1B, NDUFS7,
F11, FGL1, PLXNC1, EVI5, PGRMC2, IKZF5, ZBTB11, DUSP4, PIM2, TSHZ1, PSKH1, ZBTB20, PARP16, ZEB2, CDC42EP1, CERS6, OGT, SCRT2, THAP1, ZNF292, DIAPH3, MBD5, CPSF6, DAPK1, C12orf60,
ATG4A, FBXW5, UBQLN2, RNF125, ZMAT3, STX8, HRAS, RANBP1, NSL1, CLEC17A, TNFRSF10B, RAB4B, RASL10B, REV3L, CERS5, ODAD3, CARS2, LRTM1, MYL6, IFI44L, SCAI, DEFB124, EDA, OVCA2, LRRC59,
JMJD1C, TRIM6, MSMP, KLF7, HLA-DPA1, CCDC184, ZNF287, EPM2A, ENPP7, STARD3NL, UPP2, ZNF518A, SLC66A2, RPL26, SSU72, PLK4, EPHA7, MRPS16, CCNI, AHCYL2, GBE1, FCER2, HIBCH, GINS4, ZSCAN16,
C2orf69, NEDD4L, YWHAZ, NSUN4, DMAC2, VPS35, HNRNPUL1, NAIF1, SMUG1, COG5, SDHAF2, METTL15, TPH2, GALNT12, TRAJ50, SLC14A1, BACH1, TIMM10, AHRR, SCLY, USP24, UBE2D2, PON1, LYPLA2, GARNL3,
TRAFD1, CADM1, BTD, SMIM8, WRAP53, PHKG2, ATOSB, TNFSF18, HSPB6, OGFOD3, KRT8, RALGAPB, ZRSR2, CHST2, PSMG1, EIF3G, ZSCAN12, BRD10, NEK10, RNH1, AMIGO3, OCEL1, IPPK, CRHR1, PRIM2,
WDR37, FANCG, HTD2, ZBTB38, MRPL44, MED20, HECW2, SLC9B2, NFKBIL1, VPS39, RBBP5, XPO1, WFS1, C4orf33, ZNF718, NUP210, PAX9, HNRNPR, NID1, MFSD2A, ZNF91, PTPN23, NCAPD3, TMEM38B, E2F2,
MMP12, DKK3, CPNE6, DDX49, USO1, FGFR3, PPIH, GFPT1, TRNP1, NIBAN3, CORO1C, MYLIP, UBALD2, SHROOM3, CTSW, PSMA4, FGF18, TIPE1, ACO2, EIF1AY, FNIP1, PKIA, XKR6, HOXD11, SMIM12,
SNRNP35, ARHGEF10, EIF2B3, DNAAF8, HLTF, OGG1, SRPK2, DCTN6, GRHL3, RPS12, UBR7, HCN3, SNRPD3, DDIT4, DDX19B, RNF145, SLC39A6, CRYGC, IL6, ILF3, EWSR1, ATP6V0A1, DDOST, TXLNB, ATG9A,
VMAC, MALSU1, RFK, CCDC9B, CIROZ, CRK, GPR21, HDAC2, TSR3, KIFAP3, NUBP1, ZFHX4, NUS1, MRPS28, PPP1R12C, SLC35A3, IL1RAP, ZMYND8, TCTN3, ZSCAN18, POMT2, MRPS35, SIRT7, DNER, IGHA1,
SCAMP3, ICAM2, DCP1A, TNFAIP6, B9D2, SNRNP27, INTS8, TOR3A, EPCAM, GEMIN6, ABCA4, ADARB2, G6PC3, AP2S1, STAM, CHCHD2, VPS52, HELLS, UTP3, ATR, DHCR7, CBX6, ALKBH4, PKP3, ARHGEF17,
MORN3, CHERP, PPFIA3, BCAP31, SETD1A, PLAUR, CFAP144, RNF14, TBC1D10A, MARCHF4, DCUN1D3, AP3D1, TMEM102, PRMT2, PPM1A, HDGF, SF3B4, NATD1, SEMA6C, FLI1, FMNL3, ZMPSTE24, SIX4, DAB2IP, MRPL34,
AHNAK2, MYCBP2, ZDHHC14, UBL7, POLR1C, CAMTA2, ZNRD2, HAP1, TMEM179, AMACR, CDCA8, PRP4K, NRP2, COX20, PARD6G, SPHK1, TEF, SLC19A2, ST6GALNAC6, MECR, HEG1, HK2, RIOK3, MRPS18C, STX7,
PRKCZ, RNF214, CCNL1, DIP2A, MARCHF9, THAP7, DAD1, FSBP, MAT2B, CD58, ZBTB17, ZNF433, GZF1, FGD4, RPL36, ELMO1, C1orf198, ATPAF1, GPD1L, GPS2, GPR108, ZNF557, EFHD2, HIKESHI, MFAP3,
MRPS12, BEND6, ZNF556, MVK, UGCG, PTH2R, CHP1, PLA2G4B, FAM168A, PRDM11, TRIM38, CFAP52, RAD21, ITGA11, CAPN5, LEPROT, EXD3, RPL22L1, RACK1, ZC2HC1C, ASS1, ANK3, ZNF776, HSPA12A, OSBPL8,
ARID5A, MPC1, ISCA1, CDR2L, STON2, VOPP1, EIF2B5, PMEL, PLEKHO1, RNF20, NPAS2, PRICKLE1, BLZF1, ABHD12, GPR19, PPP2R2C, FAM222A, CCNJL, DCUN1D5, FAM217B, IDI1, PTBP2, PSEN1, TMEM128, NUP42,
CYB561D2, CCDC175, MIB2, MAJIN, ALPK2, PFDN1, ARIH1, PTGER1, IKBKG, SSBP1, BCL11A, RNGTT, SYCE1L, SEMA6A, FBXW7, SBK1, LRRC24, DNAJC30, DUSP3, FBXL6, DLL3, COX6B1, RASSF5, BEND5, MINPP1,
NIPBL, SMARCAD1, CYP19A1, LOC441493, MRFAP1L1, EIF2S1, FBXO24, FOSB, SIPA1L1, DENND2C, BAIAP2, RC3H1, KLC4, FASTKD1, NRDC, WDPCP, ARL6IP6, TRIM32, PYHIN1, DERL2, PES1, ATXN10, EHMT2, BAHD1, CLCN3,
RND1, MED30, DRG2, KIAA0319, PPT2, STXBP5L, RANGRF, ZNF438, FSCN1, WDR13, SVIL, UBR1, SEPTIN2, ADGRA3, ATIC, PIGX, FANCM, GABARAP, GSDMD, FAM199X, TRAPPC10, PIK3R1, CAPRIN2, UTP23, ZNF878,
IFFO1, KBTBD3, TMEM245, GSTZ1, FGFRL1, CAPSL, MAML3, ZNF43, CENPC, ADCY7, TNFRSF1B, UBXN6, RAB5B, SLC15A4, CCDC30, USP40, ABHD10, EDF1, CYP4V2, SLC4A11, SLC35A2, IGFBP7, NPAT, XXYLT1, ACTR3,
NR3C2, SYNGAP1, DNAJC19, ATP6V0E2, DCAF16, TUBB4B, IL4I1, SPMIP3, PARP2, TRAM1L1, PHACTR2, MRPS18A, ARHGDIG, TRAPPC6B, CCNE2, TOM1, C8orf74, RALGDS, RPL3, HIPK1, SYS1, NUMB, RAB26, RPLP1, ZBTB6,
MRPL27, TUBGCP2, PRRT2, NELFB, PTPRF, SLC12A8, POFUT1, FAM86B1, CNN3, UNK, NDUFA12, ZSCAN31, SPESP1, MAPK1, ICA1L, JADE1, DAAM1, SMTNL2, ZNF844, MLX, AHI1, BIRC5, ERAP1, KRABD2, LTN1,
DUSP1, CEP19, CPAP, FGFBP3, MCM3AP, RBMX, BMPR1B, PCDHA8, HSPG2, KRTAP2-4, NAAA, PACS1, SRGAP1, KLHL27, RIMS1, ZNF564, FZD9, TBL2, TRAPPC11, INKA1, MRPS14, HDAC1, H3C1, ZNF442, HPF1,
SHQ1, POLD2, DYNLL1, STEAP1, CTDSPL, HDHD2, MKRN2, SPOUT1, GORASP2, NIPA1, SRI, CRIM1, PLD3, LCORL, USP14, ZBTB7A, DHX58, ISG15, IRF2BP2, A3GALT2, RYR3, ZNF594, RGL2, ATN1, ZNF696,
MLH1, ACTR1B, SNAP25, WASF3, ZBED8L, MED7, GIT2, MAF1, TROAP, CSAD, NDUFA11, ANKRD54, INTS3, BRCA2, TUFT1, MYL6B, ZNF217, PSMB1, N4BP1, CEP57, ARSL, COMMD9, USP53, GPAA1, EFNA3,
ZCCHC14, PIK3C2G, DPY19L1, FASTKD3, PLAG1, FKBP3, CCDC88C, PTPN4, TAF7, LNP1, ALKBH7, TOMM6, ZNF584, NXPE3, LDHA, DNAJC1, AVL9, MYEOV, ELAC1, LRRC37A3, ARHGDIA, STRAP, RUFY1, EXOSC9, MYSM1,
NQO1, SRP14, EZH2, CREB3L2, NME2, SUPT20H, TTC16, MSH6, HOGA1, COPS7B, KLHDC3, PAX2, TESMIN, USP8, TLR3, WEE1, PURB, HSPBP1, WWP2, ZBTB40, TMEM223, TAF9, NCBP2AS2, NR2F1, LDHAL6B,
SMIM14, TRAF3IP2, TTF2, TFG, H2AC11, CD101, DYRK1B, MEX3A, NDUFS1, FUBP1, RHOT1, AMBRA1, SYNGR2, SPG21, SBDS, TSTD2, ARMC1, FAHD1, BAG2, RNF170, MPP3, CLIC1, SLC30A10, BCS1L, DUS1L,
METTL9, TTC8, NBPF26, AKNA, CELF1, RUSC1, NCOA4, BABAM1, FAM131C, ARHGAP30, CAAP1, MIEF2, BRD4, LETM1, CORO1B, GLIS3, PPDPF, OTULIN, NOL10, NFATC2IP, XPO5, NUDC, GPAM, IGF1R, C9orf43,
DAZAP2, CDKN1A, ARHGAP31, RXFP1, ABHD16A, TMEM42, CELSR1, BRPF3, CDH15, METTL18, MACC1, TRAF7, H2BC5, SDK2, PCIF1, SLC37A1, ACER3, AP1G1, CMTM3, ZKSCAN2, MAPRE3, MRPL41, VPS13B, GPRC5C, RENBP,
KHDC4, SEZ6L2, GLG1, PRDM9, C19orf44, DGKA, BBS1, NKX3-2, MED19, MTO1, PEX14, TMUB1, MAPK14, MIS18BP1, RP2, SYNJ2, TRDMT1, PCSK4, PSMD1, LRRC40, SLC17A7, COL5A1, HTR5A, ALOX5, PRRC2C,
TRIM62, CREBRF, TBC1D25, FBXO4, GALNT18, FAM234A, CD99, LXN, TTLL1, CDCA5, STIMATE-MUSTN1, HERPUD1, MTRF1, TRMT9B, ARL8B, VPS35L, SLC6A2, CARMIL1, CSMD2, ALDH18A1, ACAD8, DPH5, SYTL3, FAABTP, PICK1,
NIT1, AAK1, ALG8, TTLL3, PDE4D, DYNC2I1, NCSTN, ABCB6, UCN2, FAM117A, ZBTB7B, CDKN2AIP, FUZ, APOOL, CYP2U1, IZUMO4, ENDOG, MCFD2, IPCEF1, ADGRL1, SDF2L1, TM4SF4, NIPSNAP2, ITPKC, ADAMTS6,
CNR2, NUP205, POFUT4, ZDHHC16, CPNE1, USP31, MROH1, TIGAR, RAPGEF6, EEF1AKMT2, MALT1, CXXC1, PPP1CC, PCSK7, TYK2, PSME4, CNOT2, ZKSCAN3, SDAD1, STEAP1B, LRP3, SIN3B, H2AJ, UFD1, AKT3,
RPTOR, IL32, MTMR14, P2RX7, FDFT1, ZBTB5, SIM1, SEC23A, GET4, FBXO10, CPNE8, CMSS1, PAX6, PDK3, ZSCAN32, CNIH4, GNB2, NTNG2, ABHD8, BECN1, THRA, ANP32E, GPR107, PDHX, CNTN1,
ITPRIP, ROBO2, KAAG1, PHLPP1, S100A3, POLE, RNF115, VPS4B, INTS9, MED14, ZFP36L1, HGH1, SLC38A2, EPHA1, CCT6A, PGAP1, SFN, ATP7B, SDF4, PMEPA1, DECR2, PIGH, CCDC117, HIVEP1, CPOX,
PHKB, LGR4, OLR1, MATCAP1, PCCA, NF2, SP7, HNRNPM, ATXN7L3, PLEKHG5, CEP120, ATMIN, PDK1, NBPF1, NEK6, TMEM242, API5, DCAKD, ZNF256, GSDME, ROBO3, OSBPL3, CCNJ, PPP2R1A, C12orf42,
VSTM2L, PGD, MGLL, ARHGEF3, SIL1, ARFGAP2, MBD4, LMLN, TMCC2, CKS1B, GEMIN5, NRG1, NAP1L4, ACSBG1, PRDM15, M1AP, TSPAN32, EEFSEC, CISH, PRKAR1B, SLC25A26, MGAT2, EME1, LRRC4, ZNF708,
MAF, FAT4, DDX39A, COQ7, S100A10, NCAPH2, MTF1, TCEANC2, MOB3A, RPL23, KIAA1217, ZNF132, REV1, PPM1D, MORC3, SBNO1, IRGQ, LY6E, MATR3, DNAJB12, TRAJ7, GMFB, C10orf90, ZBTB10, RNF44,
NOL9, LYST, DIAPH1, PI4KA, LUZP1, PLEC, RNF126, ZC3H13, CLIC4, ROMO1, HAGH, FYN, BST1, HTR1D, PTPN21, VDAC3, NPEPL1, PCBP4, SHOC2, CRAMP1, FAM124B, TRIP11, OXSR1, DIO2, SH2B1,
HPGDS, BST2, TTLL7, PDF, C17orf67, BSDC1, ARL6IP4, RILP, CCDC190, MACROH2A1, PILRA, GDF5, ZNF543, RIC8A, TAF4B, HAVCR2, NR2C2, RAB9A, NEMP1, TP73, FRMD6, FKBP4, NQO2, DDX10, HOXB9,
ZNF213, EIF1B, SALL4, JMJD4, GDPD4, BAG3, CDC73, IRF6, METRNL, PIP4P1, PDLIM5, MAPK9, ZCCHC9, SPTBN4, AK1, NUDT10, PNPLA8, ENDOV, GPR78, CHCHD6, RNF139, RPL7, BEND4, LIN37, NHLRC3,
ZNF107, CLPB, UBFD1, MSH2, ZNF521, PMS2, PDCD10, PPP2R5B, LNX1, INCENP, ALG5, LARP1B, SSH3, GLCCI1, CHD1, LTBP2, ATP4A, BRD2, TNNI3K, ZNF184, FLAD1, RTN4, FPGT, TMEM244, KIF15,
TOX4, MFGE8, CHI3L2, CREB3L4, CENPF, PBX3, SVEP1, SORL1, TNFAIP1, PLAA, EEF1B2, BRD3OS, MTHFR, LUM, CCT4, INTS13, SPAG5, SH3PXD2B, TSNAXIP1, ARAF, FAN1, BRIP1, WRAP73, TUBD1, CAB39,
RPL5, PLA2G2C, ZNF688, CCDC40, MDN1, BNIP3L, BARX2, UTRN, HEXIM2, POLR1H, KIF2C, APMAP, COL7A1, SEMA3A, LMO7, TRAJ24, BLOC1S5, ZNF18, SLC35H1, H3-3A, HIRIP3, ANKRD1, ZSWIM6, FBXO5, MCM5,
C4orf51, GDF9, TOR1AIP2, DOK3, PRPSAP2, RNF11, PTPRO, PAN2, RRP1B, KIF20B, ZBTB7C, CYP1B1, NDUFB3, ACTA2, ZNRF2, PARPBP, FAR1, HAPSTR1, SPICE1, NOSTRIN, RBM6, CYCS, PARP15, SNX24, DYNC1I2,
CYC1, NFKBIA, LRRC23, EIF2D, MAU2, ZNF20, PDS5B, EMILIN2, COL1A1, TLR1, CYTH1, UCMA, ASB8, NDUFA6, NIN, TMEM59, CDKN2B, CLIP4, SFT2D3, GFI1B, VPS51, SP4, SCOC, UPF3A, ERC2,
CLU, CASP14, PAPOLA, RMC1, GULP1, FAM222B, ZNF419, TXN2, VAC14, MTSS1, FAM187A, TCF12, CHLSN, QPCTL, BCAR1, SEC23IP, SPAG8, RCSD1, ACBD3, SETD2, AKAP1, TGIF2, ZSCAN9, CDC16, NOXA1,
NDP, TRUB1, RBMS2, TMEM232, PIAS3, SPARCL1, AGBL2, KLF3, ATP5F1C, TBPL1, DENND3, LRRIQ3, DNMT1, RAP2B, SIAH2, CYB5A, SCAND3, FICD, HIRA, BTBD2, BTBD8, MLIP, CBY1, R3HDM1, PSTPIP1,
HOXA6, ATP6V0E1, ZNF684, RAD54L, EIF4H, L2HGDH, LPIN1, COPB1, MCM8, NRXN2, H2AC18, GNL3L, TM2D3, TRMU, PDE6D, HNRNPL, CITED1, FLVCR1, GFM2, HECTD1, CSMD1, TRDJ3, THOC2, BCAT2, DACH2,
NBDY, SSH1, PHETA1, PLCG2, MLEC, KIF22, EYA1, RGS9, RTN4RL1, TESC, ARHGEF39, PPP1R3F, TLCD3A, NFKB2, ZNF76, RPLP0, FASN, TMC1, COMP, HSP90AB1, GRK5, USP15, YBEY, ARSG, SEMA6D,
CASTOR2, MMD, ZNF655, ERCC5, CDC37, ZNF581, PPIB, SHC1, LCA5, OGFRL1, SH3KBP1, TMEM161A, CDK19, RNF34, FZD1, PLK2, DDX6, SCNN1A, SORT1, TFE3, DPP3, MASTL, PGAP4, ILKAP, UBE2N,
CAMSAP2, PKDCC, CMTR2, YEATS4, DCLRE1A, FRMD4B, PDK2, HSD11B1L, NDST2, SETD5, SLC9A1, ARPP21, AP4S1, BCL2L1, POLDIP2, PTPN14, ZNF749, LAT2, NAA25, ARHGEF7, FLCN, PTMA, ASB1, HIBADH, PRDM10,
COQ10B, CTPS1, GON7, GLT8D1, SH2D3A, RPS2, STOML2, TMEM175, PFAS, PAX8, SRRM5, WDR6, PPIL3, FSTL4, PFN4, MYLK, SLC50A1, EDNRA, PSENEN, MBP, GNS, DNAJA1, SGMS2, KIF11, RPP25L,
AAR2, AKAP3, RTTN, IQCN, LTAP1, WASL, YTHDC2, KRI1, C15orf62, SNX19, NHEJ1, PER1, ZNF174, ABCB1, MAPK13, ZNF593, S100PBP, COQ3, PRR14, CBR4, VCL, UBE2D3, ADGRA2, CLASP1, SPATA17,
SLC26A10P, LRCH4, IGFBP6, GPN3, KCNIP4, SH3BP4, TRBV13, LRR1, CDC25A, APBB2, FAM241A, ARF1, ALKBH6, PEAR1, JPH4, COBLL1, FRA10AC1, C10orf143, TUBA4A, ACTN1, KHDRBS2, ETV5, IL23R, IQUB, HMGCS2,
C1orf174, ACACA, ZFP91, RAD52, CD164, SNX12, KAT5, CTSZ, C1QTNF6, ZGRF1, NUDT19, ZNF517, CDC42BPA, ZMIZ1, RELCH, CREG2, FOXP1, ANGPT2, SYTL2, IGSF8, PPFIA1, PXYLP1, CDKL5, KCNAB3, CPSF3,
NDUFAB1, NUCKS1, MYO1E, BAMBI, SUMF2, ATG2A, PASK, TBK1, ARAP1, LAMB1, HCCS, SIX5, G0S2, RBM23, MCTP1, TRAP1, ANKRD13A, BZW2, UQCC3, ALCAM, SCO2, LMNTD1, DAZAP1, RBM7, ARMH3,
MRNIP, ALG9, LRRC27, AFG2A, RBM18, SLC5A12, MLF2, METTL25, FBXO27, CIB1, TUBB, SRPX2, ZNF843, ESYT1, SPMIP2, PCLAF, TRIM35, YIPF2, MBTPS2, HNRNPA1, ZNF747, ITGAL, SNX21, RSU1, ATP6V1D,
PROX1, DCAF7, GCDH, LYRM2, F10, CALCOCO2, ZSWIM9, OTUD3, EP300, MICU3, OIP5, SLC35D1, HNRNPA3, GTF3C5, NFYA, SENP2, TUBGCP6, SF3B6, ADAM11, USP3, POLK, ADAR, AIRIM, KHDRBS3, GUK1,
RAB5IF, MFSD8, CCDC106, FCHO1, CFAP298-TCP10L, PLEK, CEP41, NABP1, MMP1, DTX4, GATAD2A, EMP1, PAIP2, SPTY2D1, PTPA, COQ6, NAA60, GLCE, ETV3, PAK1, EXD2, THAP2, SMAD2, CCNK, IVD,
CUEDC1, TTC14, RSPH4A, CISD1, IFT57, ORC4, DSP, KANSL2, NECAB2, C19orf48P, MSLNL, ITGB2, NOTUM, ANXA4, SLC12A6, ZFP36, NR1D1, XIRP2, SMOC1, THOC7, SPPL2A, BTNL2, RTL9, RBM8A, RPL13,
MAT2A, SPIRE1, CLCNKB, ACBD4, SKA1, HAUS5, ACY1, SREK1IP1, GCLC, ITGB5, NCDN, AVIL, MAP1LC3B2, CARD10, BLOC1S6, FIGN, RHOH, MYO1H, INTS15, CDC45, MAP3K21, SIPA1, TPI1, CIBAR1, SFTPA2,
DYNLT2B, FIBP, SPAAR, MRPL24, IFI27L1, HOOK1, FOXJ2, C19orf38, NRF1, RPS27A, EIF4G2, GPC6, SELENOW, UBP1, SMARCA2, GABRB3, DNAJC10, KLHDC9, TMEM100, PSMB3, CEP55, TMOD3, PNMA5, MVD, ZNF326,
ACTB, SLC30A6, KCTD6, IARS1, FMO5, SNRPD2, RHEX, PLCL1, SEMA3D, GATA3, TLK2, FKBPL, ENOPH1, GAL3ST1, CNTNAP2, POLR1D, MON1B, HNRNPK, FAM81A, GCNT2, EBP, WBP4, UBE2F-SCLY, GK5, MMS19,
CYB5D1, TTC3, GLI4, IL2RB, POLR2L, NUBPL, NSG2, DAB1, ZCWPW2, PANX1, OPTN, SOX5, NUDT9, MGRN1, RUFY3, SAMD8, TJAP1, HJV, TOP1, CACHD1, RFC2, AKR7A2, FERMT2, ZNF705A, FOSL2,
KCTD9, USE1, DDX1, GTF2E1, ST8SIA1, KLF5, MRM3, KIF23, PRKCH, PAXIP1, CEP152, REST, GNAI3, SEC14L2, IGHM, HCRTR1, TTI2, B3GALT6, IFI27L2, BAD, KIAA1586, CHAC2, IGF2BP2, SEMA3B, PADI2,
TNIP1, PIK3R4, EPHB3, PTGFR, SLC52A2, RASA1, LRRC45, MKKS, GTPBP8, POLI, SNCAIP, RNF113A, C18orf21, AGPAT1, KDM6A, MAP7D3, MAK, AKTIP, BCL6, HMGN5, ARMH4, METTL23, DEPDC7, DHODH, PI4K2A,
HACD1, IFITM10, IQCB1, NPW, SPX, MAP3K11, COQ8B, HHAT, RER1, MICOS10-NBL1, POU6F2, KDM1A, TDRD3, NOMO1, DHFR2, CPSF1, FAM20B, TMEM70, LNPEP, GHR, SGK2, CXCR3, CYTH2, PRAG1, SACK1G,
ATP6V1G2-DDX39B, MAIP1, ARRDC3, PHTF2, RPS6, SRGAP3, ACKR2, EDN1, DNAJB9, CDK16, SP1, STARD13, TUBA1B, GSN, APC2, TRIB3, AGPS, AGGF1, ZNF567, ETHE1, SPTAN1, PPP1R7, DLD, ASMTL, PKN2,
TESPA1, LIN28B, ABHD2, USP10, NLRP1, TMEM45A, TMEM69, FOXN2, CNTLN, TESK2, HMGCL, BBX, DNAJB1, CDK15, SRRD, EPB41L4A, PAAT, THAP3, ZNF320, EPS8L1, WASHC3, TSPAN4, CRACR2B, RAB39B, PDCD6,
DSCAML1, ARHGAP33, FCRLA, NUP153, LCP1, SASH1, ZNF365, BYSL, HEXB, ADD1, ERI1, RBM20, GFM1, RASSF8, DDX55, MEF2C, TEDC1, HRCT1, UBE2L3, OGA, FLT3LG, SRRT, GIPR, RAB7A, PAM,
KIF26B, YAE1, BEX1, KPNB1, ELOC, MTFR1L, KLHL5, PARP1, RPUSD1, C8G, HAUS8, KIAA2012, WWOX, RPL9, TMEM165, DEDD, RHBDL1, INO80C, JRKL, SLFNL1, H2AC14, PDCD4, ADGRF3, CD27, KDM5C,
TRAPPC2B, MCCD1, MBNL1, UBB, PHB2, CHD8, TRAPPC9, TERF2, NRAS, STK17B, ADTRP, PEDS1, DDX59, AMPD2, TJP1, TMEM35B, ENAH, RIOX1, TAAR6, PTGES2, ABCB10, UBAC1, QPRT, TBC1D13, USP22,
H2BC9, SNAPC2, SREBF1, CRTC2, RASAL1, ZFAND2B, ICAM1, SERPINB7, SGSH, CDIN1, TLR6, ZFP36L2, GAK, DNAJC12, UPF1, CCNQ, ZNF165, MAD1L1, ABCC3, PLSCR5, SETDB1, PHLPP2, ZSCAN5A, NKIRAS2, B4GALT2,
LAX1, CD2BP2, DLEC1, RDH14, PANO1, ZNF540, ATG14, ABCA10, SLC4A7, MSANTD2, ALS2, PGM2, AK7, INTS14, TMC2, NLK, TBX2, PYM1, SIKE1, LAMA3, LLGL2, SRSF10, ZNF296, KSR2, WNT10A,
ANKH, ZFP30, RCOR3, ZDHHC20, POLE3, RPL4, CCDC97, SCMH1, ST6GALNAC5, FKBP6, NDUFAF7, TMEM139, ATG12, BCO1, PRKG1, PEX2, PIP4P2, CIMAP1B, MIGA1, CTNND1, CCR3, CEMIP, ERLN, LSM6, H2BC15,
ADGRD1, GALM, GEN1, STXBP3, ZNF622, CENPW, DFFB, ODF2, ST7L, CYB561A3, ELL2, APOLD1, ASXL1, TZMP1, COMMD4, MYO5B, BTBD10, UBE2R2, SETD1B, RPS24, ARHGAP21, OLA1, KIF7, FRS3, POLR1A,
SRD5A3, SIRT4, DKC1, UBA2, RHOA, GPC2, C5orf22, EFCAB11, RAB38, TTLL12, METAP1, FAF1, ANXA1, CEP112, GPR183, MTFMT, TIGIT, FILIP1, NBAS, TRIM4, KLRK1, YIPF1, LDLRAD3, SLC2A13, HNRNPLL,
VPS13C, FBXL3, ABLIM2, C2orf92, UBE2E3, TAGAP, SCYL2, PJA1, ZNRF3, EFHD1, MED25, SLIRP, CHPF2, EXPH5, ZNF764, RTP3, FZD6, SLC35F5, ZNF786, WASHC4, GK, DCAF17, ZNF329, PECR, MCF2,
CSKMT, SOCS1, SLFN5, CAPNS1, FAM167A, EHD1, CHTF8, NME1, SLC67A1, AACS, DDX31, WIZ, LILRB1, SLN, BUB3, MYO1C, ASPSCR1, ZNF821, OGN, DOCK9, CNDP2, GTF2A2, COASY, HSPD1, KLHL8,
PIKFYVE, BACH2, DNAJC11, TMEM50A, KCNC3, ARFIP1, TRPM8, CSK, PRKAR2B, NDC1, EEIG2, MCRS1, ATG4B, TRAV13-2, CLEC4A, PEX19, BCL7C, PNP, GALNT7, EAPP, GRHL2, RNF225, CACNB3, POLR3GL, VDR,
C1GALT1, STK32B, USP49, MIA2, EEF2, PFKFB4, SLAMF1, OSBPL9, PRCP, REM2, ERCC1, SCNN1B, TNS2, TAF1B, GRK3, H2AX, TCEA1, ATP2A2, MMP11, MTX1, YPEL3, TUBB2B, DCTN5, IFI6, PLEKHM3,
MDC1, DTWD1, SESN3, ARL5B, PALS2, EFHC1, CCDC63, CHST11, RPN2, CDC23, FHL2, SART1, ZNF324B, GNAI2, GDA, ADSS2, ATP7A, MDP1, TRIM21, SMIM36, PTPN7, LINC03040, SNX22, TOP3B, NFATC3,
ELAPOR1, PPP2R3C, FAM43A, MBIP, ZNF205, MFAP4, SLC25A10, ZNF682, ANP32B, C5AR1, PSMD10, CLCC1, GOLGA8B, VNN2, TDP1, ZSWIM7, IDH3G, TMEM50B, ALOXE3, LCTL, NCKAP1L, HEATR4, ZFAND3, METTL2A, DPAGT1,
TIGD1, MRPL38, C9orf78, PRKAR1A, RAB3A, MDK, ULBP1, IARS2, KCNK2, EFHB, SLC25A3, LRIF1, PSMD11, WDR89, COP1, RWDD3, TAF1A, PDE1A, RNF166, H1-3, KIF1B, TAFA2, GABARAPL1, WFIKKN1, GRK1,
GPX1, TACSTD2, UPF2, TNFRSF6B, FAHD2A, ANKRD13C, GSTM2, TRMT13, PGP, CAP2, TAF4, LAMTOR4, LIMS1, PMFBP1, MUTYH, NR6A1, ANGPT1, CDKN3, CTSE, MRPL55, PPP3CA, MTRR, CD274, AHCYL1, SEMA7A,
ZNF565, ODAD4, CHFR, PPP5D1P, MEOX1, LAMB3, NGRN, CELF6, ZBP1, PCDHGC3, SMAP1, CREB3L3, ARHGAP15, GNE, SCCPDH, C2CD2L, SUSD6, TMEM183A, MEIOSIN, MEIS1, ACIN1, BTK, MRPL1, C2CD5, RERE,
TPM4, LRRC47, DTNB, ARRDC2, PRKCQ, SPOP, TRAPPC8, CCM2, RBM5, MRPL14, EFNB2, CTSH, SCAF8, SLC39A8, PTCD1, GMEB2, RCE1, NDUFV1, ABR, TRIM36, YTHDF2, ARL15, AKR1C3, AAMP, VARS1,
RPS6KA3, SPRY4, PDIA6, DGKH, MAGIX, MTOR, SLC7A5, FAM174C, USP36, ASTN2, ARHGEF1, ACTL6B, PATL2, SRRM2, TXK, SNX17, PNPLA6, ERMARD, SUB1, PNISR, TMEM179B, BRWD1, PTPN6, DVL2, PSMB7,
WDR3, CALM3, CHI3L1, ZSWIM2, TSEN34, ANKRD34A, SGIP1, TENT4A, TUBG1, MAP4K1, SENP8, GPM6B, PHF8, POLR2J, AUNIP, DOK1, DNAAF19, SAP30L, SARAF, LY6K, CFAP69, PSMD3, FUS, RORA, YARS1,
PANK2, IRF9, PXK, CEACAM19, UPK2, GPR137B, TEP1, PPFIBP2, CCDC82, IP6K1, DIS3, HSPA5, IL23A, ZNF829, TOMM70, SRA1, NOVA1, RUSF1, FDXACB1, CCT7, CGGBP1, ANAPC15, FBH1, PSMB10, DYNLT3,
XRCC4, SNORC, STMND1, EIF2AK3, SDSL, STXBP2, TUFM, NDUFV2, MCC, SRSF1, RAPH1, ARHGEF6, ENKUR, HABP4, ENSA, ITM2C, ZCCHC12, E4F1, LMTK3, LMO1, BUD13, CSRNP3, ABHD4, TRIM52, WDR55,
MXI1, ID2, PRKAA1, NMD3, FILIP1L, SH3GL1, NKTR, CDH2, TTC32, PAIP2B, MEI1, SANBR, TRIP12, GEMIN4, PANX2, LRP12, KIAA0930, CHEK2, BLK, VRK2, RPL38, FBXO46, ADGRL2, MARS2, OGFOD2
